Organism: Rattus norvegicus
Source: MSigDB C2, Enrichment Map gene sets
Note: members projected from human orthologs

Genes (21):
Acta1, Akt1, Bdkrb2, Cav1, Chrm1, Chrna1, Flt1, Flt4, Hsp90aa1, Kng2l1, Nos3, Pde2a, Pde3a, Pde3b, Prkacb, Prkar1b, Prkar2a, Prkar2b, Slc7a1, Tnni1, Vegfa

Pathway: BIOCARTA_NO1_PATHWAY
